Organism: Homo sapiens
Source: Enrichr library Rummagene transcription factors
Set type: gene sets mined from supplementary tables of open-access papers
Resource: https://rummagene.com/

Genes (1165):
ABCC8, ABCC9, ABCG2, ABL1, ACE, ACP1, ACP3, ACTA1, ACTA2, ACTB, ACTC1, ADA, ADAM17, ADCY10, ADCYAP1, ADGRG4, ADIPOQ, ADIPOR1, ADM, ADORA2A, ADRB1, ADRB2, ADRB3, AFP, AGRP,
AGT, AGTR1, AHR, AIP, AIRE, AKT1, AKT2, AKT3, ALB, ALK, AMH, ANGPT1, ANGPT2, ANXA1, ANXA2, ANXA2P2, ANXA5, APAF1, APC, APLN, APOA1, APOE, APP, APPL1, AR,
AREG, ARF1, ARF6, ARHGEF2, ARHGEF7, ARID1A, ARMC5, ARNT, ARPP21, ARRB1, ARRB2, ARX, ASCL1, ASIP, ASXL1, ATF1, ATF2, ATF4, ATM, ATOH1, ATP12A, ATP4A, ATRX, AURKA, AURKB,
AVP, AXL, BAD, BAG3, BAK1, BAP1, BAX, BBC3, BCL10, BCL2, BCL2A1, BCL2L1, BCL2L11, BCR, BDNF, BECN1, BGLAP, BID, BIN1, BIRC2, BIRC3, BIRC5, BIRC8, BMAL1, BMI1,
BMP2, BMP4, BMP6, BMP7, BMPR1A, BMPR2, BMX, BRAF, BRCA1, BRCA2, BRD4, CA2, CA9, CACNA1A, CACNA1C, CACNA1D, CADPS, CALCA, CALM1, CALR, CAMK2G, CARTPT, CASP3, CASP8, CASP9,
CASR, CAV1, CCAR1, CCK, CCKBR, CCL11, CCL13, CCL18, CCL2, CCL3, CCL3L1, CCL3L3, CCL4, CCL4L1, CCL4L2, CCL5, CCL8, CCN1, CCN2, CCNA2, CCNB1, CCND1, CCND2, CCND3, CCNE1,
CCNE2, CCNG1, CCR5, CCR6, CD14, CD274, CD36, CD4, CD40LG, CD44, CD47, CD59, CD8A, CDC25A, CDC25B, CDC25C, CDC42, CDC73, CDH1, CDH2, CDH5, CDK1, CDK2, CDK4, CDK5,
CDK5R1, CDK6, CDK8, CDK9, CDKN1A, CDKN1B, CDKN1C, CDKN2A, CDKN2B, CDKN2C, CDKN3, CDX2, CEACAM1, CEACAM5, CEACAM6, CEACAM7, CEBPA, CEBPB, CFH, CFHR1, CFHR2, CFL1, CFLAR, CFTR, CGA,
CHD8, CHEK1, CHEK2, CHGA, CHGB, CHL1, CHMP3, CHRFAM7A, CHRNA7, CHUK, CISH, CLOCK, CLU, CNOT1, CNR1, COMMD1, COMMD3-BMI1, CPE, CR1, CR1L, CRAT, CREB1, CREBBP, CREM, CRH,
CRHR1, CRK, CRP, CRY1, CSF1, CSF1R, CSF2, CSF3, CSH1, CSH2, CSHL1, CSNK1A1, CSNK2A1, CSNK2A2, CSNK2A3, CST3, CTCF, CTLA4, CTNNA1, CTNNB1, CTNND1, CTSD, CTSL, CTSV, CUL1,
CUX1, CXCL1, CXCL10, CXCL12, CXCL2, CXCL3, CXCR2, CXCR3, CXCR4, CYCS, CYP11A1, CYP11B1, CYP11B2, CYP17A1, CYP19A1, CYP1A1, CYP1A2, CYP1B1, CYP21A1P, CYP21A2, CYP24A1, CYP27B1, DAB2IP, DAPK1, DAXX,
DBH, DDB2, DDC, DDIT3, DDR2, DEAF1, DEK, DES, DKK1, DLG3, DLK1, DLL1, DLL3, DLST, DNM2, DNMT1, DNMT3A, DNMT3B, DPP4, DRD1, DRD2, DSP, DUSP1, DUSP12, DUSP19,
DYRK1A, E2F1, E2F2, E2F3, E2F4, E2F5, EDN1, EDN3, EDNRB, EGF, EGFR, EGLN1, EGR1, EHMT2, EIF2AK1, EIF2AK2, EIF2AK3, EIF2AK4, EIF4E, EIF4EBP1, ELANE, ELAVL1, ELAVL4, ELF1, ELK1,
ELP1, EMP2, ENG, ENO1, ENO2, EP300, EPAS1, EPCAM, EPHA2, EPHA3, EPHB2, EPO, ERBB2, ERBB3, ERBB4, ERCC1, ERG, ESR1, ESR2, ESRRA, ESRRB, ETS1, EZH2, EZR, F2R,
F2RL1, F3, FADD, FANCD2, FAS, FASLG, FASN, FFAR4, FGF1, FGF10, FGF2, FGF21, FGF23, FGF7, FGF8, FGFR1, FGFR2, FGFR4, FH, FKBP5, FLCN, FLNA, FLT1, FLT3, FLT4,
FMR1, FN1, FOLH1, FOLH1B, FOS, FOSL1, FOXA1, FOXA2, FOXM1, FOXO1, FOXO3, FOXP1, FOXP3, FSCN1, FST, FTO, FURIN, FUS, FYN, G6PD, GAD1, GADD45A, GAL, GAPDH, GAST,
GATA1, GATA2, GATA3, GATA6, GCG, GCGR, GCK, GCM2, GDF15, GDNF, GFAP, GFI1, GFI1B, GFRA1, GGH, GH1, GH2, GHR, GHRH, GHRHR, GHRL, GHSR, GIPC1, GIT1, GJA1,
GLI1, GLI2, GLI3, GLP1R, GLUL, GNAI2, GNAQ, GNAS, GNRH1, GPC3, GPER1, GPR101, GRB2, GREB1, GREM1, GRIA2, GRIN1, GRIN2A, GRIN2B, GRK2, GRK5, GRM1, GRM5, GRN, GRP,
GRPR, GSK3B, GSN, GSTP1, GTF2I, H2AC18, H2AC19, HAVCR2, HBEGF, HCRT, HDAC1, HDAC2, HDAC3, HDAC4, HDAC5, HDAC9, HDC, HES1, HGF, HGS, HIF1A, HLA-DQB1, HLA-DQB2, HMGA1, HMGA2,
HMGB1, HMGCR, HMOX1, HNF1A, HNF1B, HNF4A, HNRNPU, HOXA10, HOXB13, HPSE, HRAS, HSD11B2, HSD3B1, HSD3B2, HSF1, HSP90AA1, HSP90AA4P, HSP90AB1, HSP90AB3P, HSPA1A, HSPA4, HSPA5, HSPA8, HSPA9, HSPB1,
HSPG2, HTR1A, HTR2A, HTT, IAPP, ICOSLG, ID1, ID2, IDO1, IFI27, IFI27L1, IFI27L2, IFNA1, IFNA10, IFNA13, IFNA14, IFNA16, IFNA17, IFNA2, IFNA21, IFNA4, IFNA5, IFNA6, IFNA7, IFNA8,
IFNB1, IFNG, IGF1, IGF1R, IGF2, IGF2BP2, IGF2BP3, IGFBP1, IGFBP2, IGFBP3, IGFBP5, IGFBP7, IKBKB, IKZF1, IL10, IL11, IL12A, IL13, IL15, IL17A, IL17F, IL18, IL1A, IL1B, IL1RN,
IL2, IL23A, IL2RA, IL4, IL5, IL6, IL6R, IL6ST, IL7, ILK, INHA, INHBA, INS, INSM1, INSR, IPMK, IRF1, IRF2, IRS1, IRS2, ISL1, ITGA6, ITGAV, ITGB1, ITGB2,
ITGB3, ITGB4, ITPR1, JAG1, JAK1, JAK2, JUN, JUNB, JUND, KAT5, KCNB1, KCNJ11, KDM1A, KDM5A, KDM5B, KDR, KEAP1, KIF16B, KIF1B, KIF5B, KISS1, KISS1R, KIT, KITLG, KL,
KLF4, KLF5, KLF6, KLK1, KMT2A, KNG1, KRAS, KRIT1, KRT14, KRT18, KRT19, KRT20, KRT5, KRT7, KRT8, LBR, LCK, LCN2, LEF1, LEP, LEPR, LGALS1, LGALS3, LHX3, LIF,
LIFR, LIMK1, LIN28B, LINC02210-CRHR1, LMNA, LMNB1, LNPEP, LOX, LPL, LRP5, LTA, LYST, MAFA, MAOA, MAP1B, MAP2, MAP2K1, MAP2K4, MAP3K7, MAPK1, MAPK10, MAPK11, MAPK14, MAPK3, MAPK8,
MAPK8IP1, MAPK9, MAPT, MAX, MBP, MC1R, MC4R, MCL1, MCM7, MCRS1, MDH2, MDM2, MDM4, MEF2A, MEF2C, MEN1, MET, MGMT, MIEN1, MIF, MITF, MKI67, MLH1, MME, MMP1,
MMP13, MMP14, MMP2, MMP3, MMP7, MMP9, MNDA, MRTFA, MSH2, MSH6, MSMB, MSR1, MST1R, MTA1, MTDH, MTHFR, MTOR, MUC1, MUC5AC, MUSK, MX1, MX2, MXI1, MYBL2, MYCN,
MYD88, MYOD1, MYOG, NAMPT, NBN, NCAM1, NCOA1, NCOA2, NCOA3, NCOR1, NCOR2, NDRG1, NDRG2, NEK2, NES, NEUROD1, NEUROG3, NF1, NFATC2, NFE2L2, NFKB1, NFKB2, NFKBIA, NGF, NGFR,
NKX2-1, NKX3-1, NME1, NONO, NOP53, NOS1, NOS2, NOS3, NOTCH1, NOTCH2, NPM1, NPPA, NPPB, NPR2, NPR3, NPY, NQO1, NR0B1, NR0B2, NR1H2, NR3C1, NR3C2, NR4A1, NR4A2, NR5A1,
NRAS, NRF1, NRG1, NRP1, NTF3, NTRK1, NTRK2, NTRK3, NTS, NUCLEOLIN, NUTM1, ODC1, OGT, OPRK1, OPRM1, ORAI1, OSM, OTP, OXT, OXTR, PA2G4, PAK1, PAK4, PAK5, PALB2,
PAM, PARP1, PAWR, PAX3, PAX4, PAX5, PAX6, PAX8, PBX1, PCK1, PCNA, PCSK1, PCSK1N, PCSK2, PCSK6, PCSK9, PDCD1, PDCD4, PDE4A, PDE5A, PDGFA, PDGFB, PDGFRA, PDGFRB, PDPK1,
PDPK2P, PDPN, PDX1, PECAM1, PEG10, PER1, PER2, PGR, PHEX, PHOX2B, PIAS1, PIK3C2A, PIK3CA, PIK3CB, PIK3CD, PIK3CG, PIK3R1, PIKFYVE, PIM1, PIP, PITX2, PKD1, PKM, PLA2G6, PLAU,
PLAUR, PLCB3, PLCG1, PLD1, PLEK, PLG, PLK1, PLSCR1, PNMA2, POLR2L, POMC, POU1F1, POU2F1, POU3F2, POU4F1, POU5F1, POU5F1B, PPARA, PPARG, PPARGC1A, PPM1D, PPP1R12A, PPP1R1B, PPY, PRKAA1,
PRKAA2, PRKAB1, PRKACA, PRKAR1A, PRKAR2B, PRKCA, PRKCE, PRKCI, PRKD1, PRKD2, PRKDC, PRL, PRMT5, PRNP, PROM1, PROS1, PROX1, PSCA, PSG1, PSG3, PSG4, PSG6, PSG7, PSG8, PSG9,
PSMA7, PSMB8, PSMD10, PSMD4, PTCH1, PTEN, PTGER4, PTGS1, PTGS2, PTH, PTH1R, PTHLH, PTK2, PTK2B, PTPN1, PTPN11, PTPN2, PTPN3, PTPN6, PTPRC, PTPRN, PTPRN2, PTTG1, PTTG2, PTTG3P,
PXN, PYHIN1, PYY, PYY3, RAB11A, RAB1A, RAB27A, RAB5A, RAC1, RACGAP1, RAD51, RAF1, RALA, RAPGEF3, RAPGEF4, RARB, RARS1, RASSF1, RB1, RBBP4, RBBP7, RBBP8, RBL1, RBL2, RBX1,
RECK, REL, RELA, RELB, RELN, REN, RESP18, REST, RET, RETN, RGS17, RGS19, RHOA, RHOB, RHOD, RIGI, RIMS1, RIMS2, RNASEL, RNF103-CHMP3, ROCK1, RORA, ROS1, RPS27A, RPS6KA3,
RPS6KB1, RTN1, RTN2, RTN3, RTN4, RUNX2, RUNX3, RYR1, S100A1, S100B, SATB2, SCG2, SCG3, SCG5, SCGN, SCN4A, SCN5A, SCN8A, SCN9A, SCT, SCTR, SDCBP, SDHA, SDHAF2, SDHB,
SDHC, SDHD, SEPTIN2, SERPINA3, SERPINE1, SERPINF1, SESN3, SETD2, SFN, SHBG, SHC1, SHH, SIAH1, SIN3A, SIRT1, SIRT2, SKP2, SLC18A2, SLC25A11, SLC2A1, SLC2A2, SLC2A4, SLC3A2, SLC5A5, SLC6A2,
SLC6A3, SLC6A4, SLC7A5, SMAD2, SMAD3, SMAD4, SMAD7, SMARCA2, SMARCA4, SMARCB1, SNAI1, SNAI2, SNAP25, SNCA, SOCS1, SOCS3, SOD1, SOD2, SORL1, SOX10, SOX2, SOX4, SOX9, SP1, SPARC,
SPHK1, SPI1, SPP1, SRC, SREBF1, SST, SSTR1, SSTR2, SSTR3, SSTR5, STAR, STAT1, STAT2, STAT3, STAT5A, STAT5B, STAT6, STIM1, STK11, STMN1, STUB1, STX1A, STXBP1, SUV39H1, SUZ12,
SYP, TAC1, TAF1, TAF1L, TBP, TCF3, TCF7L2, TEK, TERF2, TERF2IP, TERT, TET1, TET2, TF, TFAP2A, TFDP1, TFDP3, TFF1, TFRC, TG, TGFA, TGFB1, TGFB2, TGFBR2, TGIF1,
TH, THBD, THBS1, THRA, TIAM1, TIMP1, TIMP2, TIMP3, TJP1, TLR2, TLR4, TMEM127, TMPRSS2, TNF, TNFRSF10A, TNFRSF10B, TNFRSF10C, TNFRSF10D, TNFRSF11A, TNFRSF11B, TNFRSF1A, TNFRSF1B, TNFSF10, TNFSF11, TNFSF13B,
TOP2A, TP63, TP73, TRAF2, TRH, TRIB3, TRPS1, TRPV1, TRPV6, TSC1, TSC2, TSG101, TSHR, TSPO, TTN, TUBB, TUG1, TWIST1, TXN, TYMS, TYR, UBC, UBE2I, UCHL1, UCP1,
UCP2, UCP3, UGT1A1, UHRF1, UNC13D, URGCP, USF1, USP7, USP8, VCL, VCP, VDR, VEGFA, VEGFC, VGF, VHL, VIL1, VIM, VIP, VTN, WAS, WASL, WEE1, WFS1, WNT11,
WNT2, WNT3A, WNT5A, WT1, WWTR1, XIAP, YAP1, YWHAG, YWHAH, YY1, ZBTB16, ZEB1, ZFHX3, ZFP36L1, ZNF521

Gene set: PMC9895410-Table 1.xlsx-Neuroendocrine Regulation genes-TP53 TP53
Study: PMC9895410
